organonitrogen compound catabolic process (GO:1901565)
Homo sapiens, miEAA, GO Annotations indirect mature

microRNAs (3):
- hsa-miR-375-3p
- hsa-miR-16-5p
- hsa-miR-15a-5p
